Phenotype: abolished nucleolar ring formation
Species: Schizosaccharomyces pombe
Database: PomBase single-locus phenotype annotations
Description: A cellular process phenotype observed in the vegetative growth phase of the life cycle in which nucleolar ring formation does not occur. Nucleolarrings are inclusion bodies located at the nucleolar periphery where several nuclear factors are reversibly aggregated and sequestered during acute heat stress or starvation.
Identifier: FYPO:0008363
Synonyms: abolished nucleolar peripheral inclusion body formation; abolished nucleolar ring assembly
Parent terms: is a abolished protein aggregate center formation

Genes whose perturbation gives this phenotype (1):
- mas5 (DNAJ domain-containing protein Mas5): mas5delta (deletion, microscopy) PMID:37446379
